Organism: Homo sapiens
Source: DisGeNET, all sources
Class: Disease or Syndrome

Score 0.1 to 0.3 (3):
APOB LDLR PCSK9

Score below 0.1, mostly text-mined (39):
- LPA (lipoprotein(a))
- HMGCR (3-hydroxy-3-methylglutaryl-CoA reductase)
- MTTP (microsomal triglyceride transfer protein)
- APOE (apolipoprotein E)
- AMELX (amelogenin X-linked)
- LPL (lipoprotein lipase)
- PLA2G7 (phospholipase A2 group VII)
- ABCG8 (ATP binding cassette subfamily G member 8)
- ABCA1 (ATP binding cassette subfamily A member 1)
- AGTR1 (angiotensin II receptor type 1)
- APOA1 (apolipoprotein A1)
- APOBEC1 (apolipoprotein B mRNA editing enzyme catalytic subunit 1)
- CAD (carbamoyl-phosphate synthetase 2, aspartate transcarbamylase, and dihydroorotase)
- CD36 (CD36 molecule (CD36 blood group))
- CETP (cholesteryl ester transfer protein)
- CRP (C-reactive protein)
- ACE (angiotensin I converting enzyme)
- ESR1 (estrogen receptor 1)
- FLNB (filamin B)
- GATA4 (GATA binding protein 4)
- HHEX (hematopoietically expressed homeobox)
- CXCL8 (C-X-C motif chemokine ligand 8)
- MT1B (metallothionein 1B)
- MTHFR (methylenetetrahydrofolate reductase)
- SERPINE1 (serpin family E member 1)
- ABCB1 (ATP binding cassette subfamily B member 1)
- PLG (plasminogen)
- POMC (proopiomelanocortin)
- CCL5 (C-C motif chemokine ligand 5)
- SELP (selectin P)
- NR4A3 (nuclear receptor subfamily 4 group A member 3)
- SLCO1B1 (solute carrier organic anion transporter family member 1B1)
- MRAS (muscle RAS oncogene homolog)
- MYLIP (myosin regulatory light chain interacting protein)
- PLAAT1 (phospholipase A and acyltransferase 1)
- ABCG5 (ATP binding cassette subfamily G member 5)
- SMIM10L2A (small integral membrane protein 10 like 2A)
- SMIM10L2B (small integral membrane protein 10 like 2B)
- C20orf181 (chromosome 20 putative open reading frame 181)

Disease: Familial hypercholesterolemia - heterozygous
UMLS: C0342882
